Organism: Danio rerio
Source: singleCellBase
Tissue: Brain

Markers, PMID 31905199 (2):
gfap, her4.1

Cell type: Glial cells, Brain
Papers: Neuron-glia interaction through Serotonin-BDNF-NGFR axis enables regenerative neurogenesis in Alzheimer model of adult zebrafish brain
